# BMS-387032

Organism: Homo sapiens
Source: DGIdb

Targets (15):
- GSK3B (glycogen synthase kinase 3 beta): DTC
- MELK (maternal embryonic leucine zipper kinase): DTC
- DYRK1B (dual specificity tyrosine phosphorylation regulated kinase 1B): DTC
- CDK2 (cyclin dependent kinase 2): inhibitor; ChEMBL, GuideToPharmacology
- CDK7 (cyclin dependent kinase 7): inhibitor; ChEMBL, DTC
- TAOK1 (TAO kinase 1): DTC
- CDK8 (cyclin dependent kinase 8): DTC
- GSK3A (glycogen synthase kinase 3 alpha): DTC
- CDK1 (cyclin dependent kinase 1): inhibitor; GuideToPharmacology
- CDK9 (cyclin dependent kinase 9): inhibitor; ChEMBL, DTC, GuideToPharmacology
- PRKD3 (protein kinase D3): DTC
- CDK5 (cyclin dependent kinase 5): DTC
- CLK4 (CDC like kinase 4): DTC
- DYRK1A (dual specificity tyrosine phosphorylation regulated kinase 1A): DTC
- CDK4 (cyclin dependent kinase 4): inhibitor; GuideToPharmacology
